Organism: Mus musculus
Source: Gene Ontology annotations
Aspect: biological process
Evidence codes: IMP mutant phenotype

Genes annotated directly (1):
- Abcc1 (ATP-binding cassette, sub-family C member 1): acts upstream of or within, IMP PMID:30323255

Further genes annotated to more specific terms (3):
Ap3b1 Cd1d1 Ap3d1

GO term: antigen processing and presentation of lipid antigen via MHC class Ib
The process in which an antigen-presenting cell expresses lipid antigen in association with an MHC class Ib protein complex on its cell surface, including lipid extraction, degradation, and transport steps for the lipid antigen both prior to and following assembly with the MHC protein complex. The lipid antigen may originate from an endogenous or exogenous source of lipid. Class Ib here refers to non-classical class I molecules, such as those of the CD1 family.
Identifier: GO:0048003
Synonyms: antigen presentation, lipid antigen; lipid antigen processing and presentation via MHC class Ib
Parent terms: is a antigen processing and presentation via MHC class Ib
Child terms with annotated genes: antigen processing and presentation, endogenous lipid antigen via MHC class Ib (1); antigen processing and presentation, exogenous lipid antigen via MHC class Ib (3)
